Organism: Rattus norvegicus
Source: Alliance of Genome Resources disease annotations
Evidence codes: IEA electronic annotation

Associated genes (6):
- Frmd3 (FERM domain containing 3): implicated via orthology, IEA based on Frmd3 (Mmu)
- Barhl1 (BarH-like homeobox 1): marker via orthology, IEA based on BARHL1 (Hsa)
- Tp73 (tumor protein p73): marker via orthology, IEA based on TP73 (Hsa)
- Ulk3 (unc-51 like kinase 3): implicated via orthology, IEA based on ATG1 (Sce)
- Antxr1 (ANTXR cell adhesion molecule 1): marker via orthology, IEA based on ANTXR1 (Hsa)
- Kdm6a (lysine demethylase 6A): implicated via orthology, IEA based on KDM6A (Hsa)

Disease: triple-negative breast cancer
A breast cancer that is characterized by the absence of estrogen, progresterone and HER2 (EBBR2) receptors.
Identifier: DOID:0060081
Synonyms: HR-/HER2- breast cancer; HR-negative/HER2-negative breast cancer; human epidermal growth factor receptor 2 negative/hormone receptor negative breast cancer; TNBC; triple-negative breast cancer (TNBC / HR-/HER2-); triple-receptor negative breast cancer
Parent terms: is a HER2 negative breast cancer; is a hormone receptor-negative breast cancer
